Progressive proximal muscle weakness
Homo sapiens, Human Phenotype Ontology gene annotations

Lack of strength of the proximal muscles that becomes progressively more severe.

Identifier: HP:0009073
Synonyms: Muscle weakness, progressive, proximal
Parent terms: is a Progressive muscle weakness; is a Proximal muscle weakness

Genes with this phenotype in their diseases (31):
- COL6A3 (collagen type VI alpha 3 chain): Bethlem muscular dystrophy (ORPHA:610, very frequent)
- ABHD5 (abhydrolase domain containing 5, lysophosphatidic acid acyltransferase): Neutral lipid storage disease with ichthyosis (ORPHA:98907, very frequent)
- MT-TL1 (mitochondrially encoded tRNA leucine 1 (UUA/G)): Mitochondrial DNA-related progressive external ophthalmoplegia (ORPHA:663, frequent)
- MT-TL2 (mitochondrially encoded tRNA leucine 2 (CUN)): Mitochondrial DNA-related progressive external ophthalmoplegia (ORPHA:663, frequent)
- NEB (nebulin): Autosomal recessive distal nebulin myopathy (ORPHA:399103, occasional)
- COL6A2 (collagen type VI alpha 2 chain): Bethlem muscular dystrophy (ORPHA:610, very frequent)
- COL12A1 (collagen type XII alpha 1 chain): Bethlem muscular dystrophy (ORPHA:610, very frequent)
- GIPC1 (GIPC PDZ domain containing family member 1): Oculopharyngodistal myopathy (ORPHA:98897, occasional)
- MYOT (myotilin): Distal myotilinopathy (ORPHA:98911, occasional)
- CRYAB (crystallin alpha B): Alpha-B crystallin-related late-onset myopathy (ORPHA:399058, occasional)
- MLIP (muscular LMNA interacting protein): myopathy with myalgia, increased serum creatine kinase, and with or without episodic rhabdomyolysis 1 (OMIM:620138, 1/1)
- ABCD3 (ATP binding cassette subfamily D member 3): Oculopharyngodistal myopathy (ORPHA:98897, occasional)
- NUTM2B-AS1 (NUTM2B antisense RNA 1): Oculopharyngodistal myopathy (ORPHA:98897, occasional)
- MPV17 (mitochondrial inner membrane protein MPV17): mitochondrial DNA depletion syndrome 6 (hepatocerebral type) (OMIM:256810, 1/1)
- LDB3 (LIM domain binding 3): Late-onset distal myopathy, Markesbery-Griggs type (ORPHA:98912, frequent); myofibrillar myopathy 4 (OMIM:609452)
- HNRNPA1 (heterogeneous nuclear ribonucleoprotein A1): HNRNPA1-related adult-onset distal myopathy (ORPHA:399086, occasional)
- NOTCH2NLC (notch 2 N-terminal like C): Oculopharyngodistal myopathy (ORPHA:98897, occasional)
- RILPL1 (Rab interacting lysosomal protein like 1): Oculopharyngodistal myopathy (ORPHA:98897, occasional)
- PNPLA2 (patatin like domain 2, triacylglycerol lipase): Neutral lipid storage disease with myopathy (ORPHA:98908, very frequent)
- PYGM (glycogen phosphorylase, muscle associated): Glycogen storage disease due to muscle glycogen phosphorylase deficiency (ORPHA:368, occasional)
- MT-TN (mitochondrially encoded tRNA asparagine): Mitochondrial DNA-related progressive external ophthalmoplegia (ORPHA:663, frequent)
- COL6A1 (collagen type VI alpha 1 chain): Bethlem muscular dystrophy (ORPHA:610, very frequent)
- PLEC (plectin): Plectin-related limb-girdle muscular dystrophy R17 (ORPHA:254361, very frequent)
- TRAPPC11 (trafficking protein particle complex subunit 11): Intellectual disability-hyperkinetic movement-truncal ataxia syndrome (ORPHA:369847, frequent)
- DYSF (dysferlin): Distal myopathy with anterior tibial onset (ORPHA:178400, frequent)
- MT-TS1 (mitochondrially encoded tRNA serine 1 (UCN)): Mitochondrial DNA-related progressive external ophthalmoplegia (ORPHA:663, frequent)
- MT-TE (mitochondrially encoded tRNA glutamic acid): Myopathy and diabetes mellitus (ORPHA:2596, frequent)
- LAMP2 (lysosome associated membrane protein 2): Danon disease (ORPHA:34587, frequent)
- LRP12 (LDL receptor related protein 12): Oculopharyngodistal myopathy (ORPHA:98897, occasional)
- ANO5 (anoctamin 5): Distal anoctaminopathy (ORPHA:399096, occasional)
- VCP (valosin containing protein): inclusion body myopathy with Paget disease of bone and frontotemporal dementia type 1 (OMIM:167320, 1/1)
